GO term: nicotinamide N-methyltransferase activity
Species: Canis lupus familiaris
Database: Gene Ontology annotations
Description: Catalysis of the reaction: S-adenosyl-L-methionine(1+) + nicotinamide = 1-methylnicotinamide + S-adenosyl-L-homocysteine.
Identifier: GO:0008112
Parent terms: is a N-methyltransferase activity; is a S-adenosylmethionine-dependent methyltransferase activity
Aspect: molecular function
Evidence codes: IBA biological aspect of ancestor; IEA electronic annotation

Genes annotated directly (2):
- NNMT (nicotinamide N-methyltransferase): enables, IBA; IEA
- LOC489397 (nicotinamide N-methyltransferase): enables, IBA; IEA
